# Monkeypox virus Zaire-96-I-16 E10R (gene: E10R)

Organism: Homo sapiens
Source: Enrichr library Virus-Host PPI P-HIPSTer 2020
Set type: human proteins that interact, or are predicted to interact, with a virus or viral protein
Resource: http://phipster.org/

Genes (49):
APP, ARHGEF4, ATM, B2M, BRCA1, CD8A, CDK2, CSNK2A1, CTNNB1, EGFR, ELAVL1, ESR1, EZR, FN1, GRB2, GSK3B, HSPA5, LILRB1, MSN, NPM1, NUDT1, NUDT15, NUDT8, PFAS, RAD23B,
RB1, RBL1, RBL2, SFN, SIRT1, SQSTM1, SRC, STAT1, STAT3, SUMO1, SUMO2, TARS1, TERF1, TERF2, UBC, UBD, VCAM1, VCP, YWHAB, YWHAE, YWHAG, YWHAH, YWHAQ, YWHAZ
